# pigmentation phenotype

Organism: Mus musculus (genes given as human orthologs)
Source: Harmonizome dataset MPO Gene-Phenotype Associations
Set type: phenotype
Association: gene-phenotype associations from phenotyping studies of knockout mice
Measurement: association by various assays depending on phenotype

Genes (318):
ABCA4 ACD ACER1 ACTN4 ADAM17 ADAMTS20 AEBP2 ALDH16A1 ANK1 AP3B1 AP3D1 APOE ARCN1 ARHGAP25 ARHGAP35 ASCL1 ASIP ASNS ATOX1 ATP13A2 ATP7A ATP7B ATP8A1 ATP8A2 ATR
ATRN B4GALNT3 BARX2 BBS4 BCL2 BEST1 BLOC1S3 BLOC1S4 BLOC1S5 BLOC1S6 BMP7 BRAF BRCA1 BTD C1QTNF5 CASP3 CASR CBL CBX6 CCL13 CCR2 CDKN1B CDKN2A CEP290 CERS1
CFAP36 CFH CHM CHRNG CISD2 CLCN2 CLCN7 CLN8 COL1A1 COP1 CORIN CRB1 CRB2 CRX CSNK2A1 CTLA4 CTNS CUX1 CYP19A1 DCC DCT DOCK7 DPH1 DRD2 DSG4
DST DTNBP1 DUSP1 ECE1 EDA EDAR EDARADD EDN3 EDNRB EED EFEMP1 EGFR EIF3C ELOVL3 ELOVL4 EN1 ERCC2 ERP44 FAM151B FAS FAT1 FGF10 FGFR2 FIG4 FOXC1
FOXC2 FOXN1 FREM2 FUZ FZD4 GAS1 GATA3 GGT1 GLI3 GLMP GNA11 GNAQ GNPAT GPC3 GPNMB GPR143 GPR161 GRM1 GRN GSK3A GTF2IRD1 HELLS HPS1 HPS3 HPS4
HPS5 HPS6 HS2ST1 HTR2C IKBKG IL22RA1 KDELR1 KDM4D KDM8 KIAA1549L KIT KITLG KRT1 KRT17 KRT2 KRT4 KRT9 KXD1 L1CAM LCA5 LDLR LEF1 LIPH LMNA LMO7
LMX1A LRP5 LRRK2 LYST MAB21L1 MAB21L2 MAGOH MAP3K1 MBTPS1 MC1R MCM2 MCOLN3 MDM2 MDM4 MED1 MERTK MFRP MGRN1 MITF MKLN1 MLANA MLPH MPV17 MPZL3 MRPL10
MSX2 MYO10 MYO5A MYO7A MYSM1 NAGLU NCOA6 NDP NF1 NHLRC1 NPHP4 NSDHL NTRK1 OAT OCA2 OSTM1 OTX2 PAH PAX2 PAX3 PAX6 PCBD1 PDE3B PDGFB PDGFC
PDPK1 PEDS1 PEPD PER2 PFAS PHACTR4 PIAS2 PITX3 PKNOX1 PLXNB2 PMEL POLG POLH POMC PPT1 PRIMPOL PRKCZ PRKDC PROM1 PRPF3 PRPF31 PRPF8 PRPH2 PTCH1 PTPN6
PTS PXDN RAB27A RAB38 RABGGTA RAG1 RBP1 RECQL4 RETREG3 RHO RLBP1 RPE65 RPL24 RPL27A RPL38 RPS19 RPS20 RPS7 RS1 RTBDN RUNDC1 RUVBL2 RXRA S1PR2 SAXO6
SEA SECISBP2 SEMA3C SEMA4A SEMA4C SERPINC1 SERPINF1 SETD4 SETMAR SIRT1 SIRT7 SLC24A5 SLC26A4 SLC30A4 SLC30A8 SLC35F6 SLC45A2 SLC7A11 SLC9A8 SMOC1 SNAI2 SNX5 SOD2 SOX10 SOX18
SOX2 SPAG9 SPNS2 SPTA1 SRC STRA6 SUFU SZT2 TAL1 TBC1D32 TBX10 TBX15 TBX19 TCF4 TCF7L1 TFAP2A TIMP3 TLR4 TMC8 TMEM79 TP53 TRAF6 TRAPPC6A TSFM TTC7A
TUB TULP1 TYR TYRP1 UNC119 UQCRFS1 USF2 USP4 VAC14 VLDLR VPS33A VSX2 WHRN XXYLT1 YDJC ZDHHC21 ZEB1 ZIC2

Link: http://www.informatics.jax.org/searches/Phat.cgi?id=MP:0001186
